# PMC10910842__F5

Organism: Homo sapiens
Source: Harmonizome dataset PFOCR Pathway Figure Associations 2024
Set type: pathway
Association: protein-pathway associations extracted from figures in published literature
Measurement: association by literature curation

Roles of the kinesin-12, 13, 14 family members in HCC (Pathway Figure Optical Character Recognition, )

Genes (15):
- CDH1 (cadherin 1)
- CTNNB1 (catenin beta 1)
- KIF15 (kinesin family member 15)
- KIF2A (kinesin family member 2A)
- KIF2C (kinesin family member 2C)
- KIFC1 (kinesin family member C1)
- KIFC3 (kinesin family member C3)
- MMP2 (matrix metallopeptidase 2)
- PHGDH (phosphoglycerate dehydrogenase)
- STAT3 (signal transducer and activator of transcription 3)
- TBC1D7 (TBC1 domain family member 7)
- TCF4 (transcription factor 4)
- TSC1 (TSC complex subunit 1)
- TSC2 (TSC complex subunit 2)
- TWIST1 (twist family bHLH transcription factor 1)

Study: PMC10910842
Link: https://pfocr.wikipathways.org/figures/PMC10910842__F5.html
